Organism: Homo sapiens
Source: miEAA, NPInter mature

microRNAs (249):
hsa-miR-100-3p, hsa-miR-103a-2-5p, hsa-miR-103b, hsa-miR-105-3p, hsa-miR-107, hsa-miR-10a-3p, hsa-miR-10b-3p, hsa-miR-1179, hsa-miR-1182, hsa-miR-1197, hsa-miR-1224-3p, hsa-miR-1229-3p, hsa-miR-124-3p, hsa-miR-1246, hsa-miR-1250-5p, hsa-miR-125b-2-3p, hsa-miR-126-3p, hsa-miR-1262, hsa-miR-1265, hsa-miR-1266-5p, hsa-miR-1267, hsa-miR-127-3p, hsa-miR-1272, hsa-miR-1275, hsa-miR-1276,
hsa-miR-1283, hsa-miR-1284, hsa-miR-1285-3p, hsa-miR-1288-3p, hsa-miR-1290, hsa-miR-1302, hsa-miR-1305, hsa-miR-130a-3p, hsa-miR-1322, hsa-miR-1323, hsa-miR-136-3p, hsa-miR-138-2-3p, hsa-miR-141-3p, hsa-miR-146a-3p, hsa-miR-146b-3p, hsa-miR-153-3p, hsa-miR-154-3p, hsa-miR-155-3p, hsa-miR-181a-3p, hsa-miR-181b-5p, hsa-miR-181c-3p, hsa-miR-181d-5p, hsa-miR-183-3p, hsa-miR-187-3p, hsa-miR-192-3p,
hsa-miR-197-3p, hsa-miR-19a-3p, hsa-miR-19b-1-5p, hsa-miR-200a-3p, hsa-miR-200b-3p, hsa-miR-200c-3p, hsa-miR-208a-3p, hsa-miR-208b-3p, hsa-miR-2110, hsa-miR-2115-3p, hsa-miR-214-3p, hsa-miR-221-3p, hsa-miR-222-3p, hsa-miR-224-3p, hsa-miR-224-5p, hsa-miR-2278, hsa-miR-23a-3p, hsa-miR-23b-3p, hsa-miR-23c, hsa-miR-26a-1-3p, hsa-miR-26a-2-3p, hsa-miR-27a-3p, hsa-miR-29a-3p, hsa-miR-29b-2-5p, hsa-miR-29c-3p,
hsa-miR-300, hsa-miR-302a-3p, hsa-miR-302c-3p, hsa-miR-3065-3p, hsa-miR-30b-3p, hsa-miR-30c-1-3p, hsa-miR-30c-2-3p, hsa-miR-3117-3p, hsa-miR-3119, hsa-miR-3121-3p, hsa-miR-3126-3p, hsa-miR-3127-5p, hsa-miR-3133, hsa-miR-3137, hsa-miR-3140-3p, hsa-miR-3144-3p, hsa-miR-3147, hsa-miR-3148, hsa-miR-3152-3p, hsa-miR-3153, hsa-miR-3158-3p, hsa-miR-3159, hsa-miR-3161, hsa-miR-3163, hsa-miR-3167,
hsa-miR-3171, hsa-miR-3190-5p, hsa-miR-3199, hsa-miR-32-3p, hsa-miR-323b-3p, hsa-miR-329-3p, hsa-miR-330-3p, hsa-miR-335-3p, hsa-miR-337-3p, hsa-miR-338-3p, hsa-miR-339-3p, hsa-miR-340-3p, hsa-miR-342-3p, hsa-miR-34c-3p, hsa-miR-362-3p, hsa-miR-365a-3p, hsa-miR-365b-3p, hsa-miR-367-3p, hsa-miR-369-3p, hsa-miR-370-3p, hsa-miR-374a-3p, hsa-miR-374b-3p, hsa-miR-381-3p, hsa-miR-382-3p, hsa-miR-409-3p,
hsa-miR-410-3p, hsa-miR-412-3p, hsa-miR-424-3p, hsa-miR-425-3p, hsa-miR-4251, hsa-miR-4253, hsa-miR-4257, hsa-miR-4259, hsa-miR-4262, hsa-miR-4270, hsa-miR-4275, hsa-miR-4282, hsa-miR-429, hsa-miR-4298, hsa-miR-4299, hsa-miR-4310, hsa-miR-4311, hsa-miR-432-3p, hsa-miR-4320, hsa-miR-433-3p, hsa-miR-4330, hsa-miR-449b-3p, hsa-miR-450b-3p, hsa-miR-466, hsa-miR-487a-3p,
hsa-miR-488-3p, hsa-miR-491-3p, hsa-miR-492, hsa-miR-494-3p, hsa-miR-495-3p, hsa-miR-497-3p, hsa-miR-499a-3p, hsa-miR-500a-3p, hsa-miR-505-3p, hsa-miR-506-3p, hsa-miR-507, hsa-miR-510-5p, hsa-miR-512-3p, hsa-miR-513a-3p, hsa-miR-513b-5p, hsa-miR-514a-3p, hsa-miR-514b-3p, hsa-miR-516b-3p, hsa-miR-518a-3p, hsa-miR-520d-3p, hsa-miR-520g-3p, hsa-miR-520h, hsa-miR-524-3p, hsa-miR-527, hsa-miR-539-5p,
hsa-miR-541-3p, hsa-miR-543, hsa-miR-545-3p, hsa-miR-548a-5p, hsa-miR-548b-3p, hsa-miR-548c-3p, hsa-miR-548d-3p, hsa-miR-548h-5p, hsa-miR-548i, hsa-miR-548j-5p, hsa-miR-548l, hsa-miR-548n, hsa-miR-548p, hsa-miR-548u, hsa-miR-548w, hsa-miR-548x-3p, hsa-miR-549a-3p, hsa-miR-551b-3p, hsa-miR-553, hsa-miR-555, hsa-miR-559, hsa-miR-567, hsa-miR-568, hsa-miR-5688, hsa-miR-569,
hsa-miR-570-3p, hsa-miR-573, hsa-miR-575, hsa-miR-577, hsa-miR-578, hsa-miR-580-3p, hsa-miR-583, hsa-miR-584-5p, hsa-miR-587, hsa-miR-589-3p, hsa-miR-590-3p, hsa-miR-591, hsa-miR-597-5p, hsa-miR-598-3p, hsa-miR-603, hsa-miR-606, hsa-miR-607, hsa-miR-610, hsa-miR-612, hsa-miR-618, hsa-miR-625-3p, hsa-miR-627-5p, hsa-miR-628-3p, hsa-miR-629-3p, hsa-miR-630,
hsa-miR-637, hsa-miR-640, hsa-miR-641, hsa-miR-649, hsa-miR-655-3p, hsa-miR-660-5p, hsa-miR-668-3p, hsa-miR-7-1-3p, hsa-miR-7-2-3p, hsa-miR-708-3p, hsa-miR-711, hsa-miR-7153-5p, hsa-miR-761, hsa-miR-769-3p, hsa-miR-770-5p, hsa-miR-873-5p, hsa-miR-875-3p, hsa-miR-876-3p, hsa-miR-885-3p, hsa-miR-9-3p, hsa-miR-921, hsa-miR-92a-1-5p, hsa-miR-93-3p, hsa-miR-96-3p

microRNA set: HNRNPD
